Organism: Mus musculus (genes given as human orthologs)
Source: Harmonizome dataset MPO Gene-Phenotype Associations
Set type: phenotype
Association: gene-phenotype associations from phenotyping studies of knockout mice
Measurement: association by various assays depending on phenotype

Genes (8):
- DDX11 (DEAD/H-box helicase 11)
- EPB41L5 (erythrocyte membrane protein band 4.1 like 5)
- EXOC4 (exocyst complex component 4)
- FGFR1 (fibroblast growth factor receptor 1)
- ITGA5 (integrin subunit alpha 5)
- MIXL1 (Mix paired-like homeobox)
- NUP133 (nucleoporin 133)
- PRKAR1A (protein kinase cAMP-dependent type I regulatory subunit alpha)

Set: decreased paraxial mesoderm size
reduced size or deficiency of the mesoderm lying at either side of the midline embryonic notochord that, on segmentation, forms the paired somites (Mammalian Phenotype Ontology, MP_0012183)
Link: http://www.informatics.jax.org/searches/Phat.cgi?id=MP:0012183
